# Becker muscular dystrophy

Organism: Homo sapiens
Source: Alliance of Genome Resources disease annotations
Evidence codes: IAGP association of genotype and phenotype; IEA electronic annotation

A muscular dystrophy that involves slowly worsening muscle weakness of the legs and pelvis, and has material basis in X-linked recessive inheritance of mutation in the dystrophin gene on chromosome Xp21.

Associated genes (1):
- DMD (dystrophin): implicated, IAGP | implicated via orthology, IEA based on Dmd (Mmu)

Identifier: DOID:9883
Synonyms: Becker's muscular dystrophy; benign congenital myopathy; benign pseudohypertrophic muscular dystrophy; BMD; muscular dystrophy, Becker type; pseudohypertrophic progressive muscular dystrophy, Becker type
Parent terms: is a muscular dystrophy
